Organism: Homo sapiens
Source: Harmonizome dataset GO Biological Process Annotations 2025
Set type: biological process
Association: gene-biological process associations from curated gene annotations
Measurement: association by literature curation

Genes (8):
NCAPD2 NCAPD3 NCAPG NCAPG2 NCAPH NCAPH2 RAB33B SMC4

Set: regulation of chromosome condensation
Any process that modulates the rate, frequency, or extent of chromosome condensation, the progressive compaction of dispersed interphase chromatin into threadlike chromosomes prior to mitotic or meiotic nuclear division, or during apoptosis, in eukaryotic cells. (Gene Ontology, GO_0060623)
Link: http://amigo.geneontology.org/amigo/term/GO:0060623
